# miR-409-5p (seed GGUUACC)

Organism: Homo sapiens
Source: TargetScanHuman 8.0
Method: default predictions from seed matches in 3' UTRs; a lower score predicts stronger repression

Members: hsa-miR-409-5p AGGUUACCCGAGCAACUUUGCAU

Cumulative weighted context++ score -0.4 or lower (13):
ANKRD13C, ARID4B, CAMTA1, CCT5, CPSF6, DNAJC6, GNG12, LRP8, MRTFB, NDUFA2, PEG10, RP11-80A15.1, ZBTB34

Score from -0.4 to -0.2 (34):
- ADAM10 (ADAM metallopeptidase domain 10)
- AKAP1 (A-kinase anchoring protein 1)
- C20orf144 (chromosome 20 open reading frame 144)
- CBLN2 (cerebellin 2 precursor)
- CREBZF (CREB/ATF bZIP transcription factor)
- DLGAP5 (DLG associated protein 5)
- DPY19L3 (dpy-19 like C-mannosyltransferase 3)
- EIF1 (eukaryotic translation initiation factor 1)
- HIC1 (HIC ZBTB transcriptional repressor 1)
- HMBS (hydroxymethylbilane synthase)
- ITPRIPL2 (ITPRIP like 2)
- KCND3 (potassium voltage-gated channel subfamily D member 3)
- KPNA1 (karyopherin subunit alpha 1)
- LINC03122 (long independently transcribed non-coding RNA 3122)
- LRP3 (LDL receptor related protein 3)
- LRRTM3 (leucine rich repeat transmembrane neuronal 3)
- LSM14B (LSM family member 14B)
- MINDY2 (MINDY lysine 48 deubiquitinase 2)
- NETO2 (neuropilin and tolloid like 2)
- NXPE3 (neurexophilin and PC-esterase domain family member 3)
- PPARGC1A (PPARG coactivator 1 alpha)
- PPP4R1L (protein phosphatase 4 regulatory subunit 1 like (pseudogene))
- RASL12 (RAS like family 12)
- RSU1 (Ras suppressor protein 1)
- SAMD4A (sterile alpha motif domain containing 4A)
- SLC33A1 (solute carrier family 33 member 1)
- STAG2 (STAG2 cohesin complex component)
- TLX1 (T cell leukemia homeobox 1)
- TRPS1 (transcriptional repressor GATA binding 1)
- UBE2L3 (ubiquitin conjugating enzyme E2 L3)
- USP7 (ubiquitin specific peptidase 7)
- VLDLR (very low density lipoprotein receptor)
- ZDHHC9 (zDHHC palmitoyltransferase 9)
- ZNF526 (zinc finger protein 526)

Score weaker than -0.2, or not scored (89):
ABAT ACVR2A ACVR2B ADCY6 AGO1 AGO3 AIF1L ANK3 ANKRD52 AP2B1 APLP2 APPBP2 ARHGAP26 BAZ2B CCDC6 CCDC85C CDC42EP1 CELSR3 DCAF5 DLST FMC1-LUC7L2 G3BP1 GALNT13 GRM4 HAPLN4
HOXC11 HSPBAP1 ITGB4 KCMF1 KCNA1 KCNB1 KDM5A KIF1B KLC2 KLF12 KMT5B LARP4B LRTM2 LUC7L2 LUZP1 MAP3K2 MARCKS MICOS10 MMADHC MON2 MTDH MYLK NAV1 NIBAN1 NUP43
OGFRL1 PCLO PDAP1 PDHB PIANP PLPP3 PPM1L PTK7 RAB5C RELCH RNF217 RPP14 SAMD4B SHH SIPA1L1 SIRAL2 SLC23A2 SNX27 STRBP SYNGAP1 TANC2 TLK1 TMEM200C TPR TSC22D2
TSHZ3 TTC28 UBE2J1 UCK2 USP46 USP47 ZBTB46 ZC3H10 ZFYVE27 ZMIZ1 ZNF384 ZNF512B ZNF652 ZRANB3
